Organism: Homo sapiens
Source: Enrichr library UK Biobank GWAS v1
Set type: genes mapped to variants associated with a trait
Resource: https://www.ukbiobank.ac.uk/tag/gwas/

Genes (73):
ABHD17C, ACE, ADRB1, AEBP2, ANAPC5, ARHGAP42, ATP2B1, BAG6, CABCOCO1, CACNA1D, CACNB2, CASZ1, CDC25A, CENPE, CLDN7, CLINT1, CREB3L1, CWF19L2, CYP1A2, ENPEP, EVX1, FBN2, FBXW8, FES, FGF5,
FGFR2, FOLH1, FTO, GUCY1A1, HFE, HRCT1, INSR, IP6K1, IRS1, KCNK3, KIF3B, LFNG, LINC02871, LSP1, MADD, MANBA, MEF2C, MTHFR, NDP, NEK10, NOC3L, NOS3, NPR3, OR4C12, PBX2,
PDILT, PHF13, PLCB1, PLEKHG1, PLPP3, PTPN11, PTPRJ, RGL3, RSPO3, RXFP2, SH2B3, SHROOM2, SIK2, SLC4A7, SORCS3, SOX6, TCF21, TFAP2B, TRIM49B, WNT2B, WT1, ZFP91, ZNF831

Set: Takes blood pressure medication 6177 2
